GO term: defense response to Gram-negative bacterium
Species: Macaca mulatta
Database: Gene Ontology annotations
Description: Reactions triggered in response to the presence of a Gram-negative bacterium that act to protect the cell or organism.
Identifier: GO:0050829
Synonyms: defence response to Gram-negative bacteria; defence response to Gram-negative bacterium; defense response to Gram-negative bacteria
Parent terms: is a defense response to bacterium
Child terms with annotated genes: biosynthetic process of antibacterial peptides active against Gram-negative bacteria (1); neutrophil-mediated killing of gram-negative bacterium (4)
Aspect: biological process
Evidence codes: IBA biological aspect of ancestor; IDA direct assay; IEA electronic annotation; ISS sequence or structural similarity

Genes annotated directly (7):
- DEFB1 (defensin beta 1): involved in, IBA; IEA; ISS
- DEFB118 (defensin beta 118): involved in, IEA; ISS
- DEFB4 (b-defensin2-like): involved in, IEA; ISS
- HMGB2 (high mobility group box 2): involved in, IEA; ISS
- LBP (lipopolysaccharide binding protein): involved in, IEA; IBA
- RTD1A (demidefensin 2): involved in, IDA PMID:10521339; IBA
- RTD1B (demidefensin 1): involved in, IDA PMID:10521339; IBA

Genes annotated directly: involved in, IEA (35):
- ADGRB1 (adhesion G protein-coupled receptor B1)
- RARRES2 (retinoic acid receptor responder 2)
- IL17F (interleukin 17F)
- PYCARD (PYD and CARD domain containing)
- NOD1 (nucleotide binding oligomerization domain containing 1)
- TFEB (transcription factor EB)
- LOC114675435
- A0A5F8ADS5
- NXPE3 (neurexophilin and PC-esterase domain family member 3)
- DEFB127 (defensin beta 127)
- LOC114675439 (defensin beta 4A-like)
- MPEG1 (macrophage expressed 1)
- DROSHA (drosha ribonuclease III)
- TLR9 (toll like receptor 9)
- LTF (lactotransferrin)
- H2BC11 (H2B clustered histone 11)
- IL17A (interleukin 17A)
- LOC114680396
- SSC5D (scavenger receptor cysteine rich family member with 5 domains)
- MR1 (major histocompatibility complex, class I-related)
- DEFB128 (defensin beta 128)
- CTSG (cathepsin G)
- DEFB119 (defensin beta 119)
- SERPINE1 (serpin family E member 1)
- IL12B (interleukin 12B)
- DEFB114 (defensin beta 114)
- DEFB136 (defensin beta 136)
- PRKD1 (protein kinase D1)
- OPTN (optineurin)
- GSDMD (gasdermin D)
- BPIFC (BPI fold containing family C)
- UMOD (uromodulin)
- IL23A (interleukin 23 subunit alpha)
- LOC694235 (beta-defensin 103A)
- LOC114676064 (defensin beta 4A)

Genes annotated directly: involved in, IBA (17):
- A0A1D5QQV7
- A0A5F7ZH18
- CAMP (cathelicidin antimicrobial peptide)
- DEFA1 (defensin alpha 1)
- DEFA4 (defensin, alpha 4, corticostatin)
- DEFA6 (defensin alpha 6)
- LALBA (lactalbumin alpha)
- LOC574310 (alpha-defensin 3 precursor)
- LYPD8 (LY6/PLAUR domain containing 8)
- LYZ (lysozyme)
- P60031
- P60032
- P82319
- P82320
- RTD1C (demidefensin 3)
- TLR4 (toll like receptor 4)
- TNFRSF14 (TNF receptor superfamily member 14)

Genes annotated directly: involved in, IBA; IEA (4):
BPI CST11 RNASE6 RNASE7

Further genes annotated to more specific terms (4):
DAO, ELANE, F2, TREM1
